# response to other organism

Organism: Rattus norvegicus
Source: Gene Ontology annotations
Aspect: biological process
Further genes annotated only to more specific terms: 1520
Evidence codes: IEA electronic annotation; IEP expression pattern; ISO sequence orthology

Any process that results in a change in state or activity of a cell or an organism (in terms of movement, secretion, enzyme production, gene expression, etc.) as a result of a stimulus from another living organism.

Genes annotated directly (2):
- Grin2a (glutamate ionotropic receptor NMDA type subunit 2A): involved in, IEP PMID:19563853
- Grin2b (glutamate ionotropic receptor NMDA type subunit 2B): involved in, IEP PMID:19563853

Genes annotated directly: involved in, IEA (15):
- Mefv (MEFV innate immunity regulator, pyrin)
- Ptx3 (pentraxin 3)
- Rps6kb1 (ribosomal protein S6 kinase B1)
- Ifit3 (interferon-induced protein with tetratricopeptide repeats 3)
- Arg1 (arginase 1)
- Apobec3 (apolipoprotein B mRNA editing enzyme catalytic subunit 3)
- Tlr12 (toll-like receptor 12)
- Usp18 (ubiquitin specific peptidase 18)
- Ifit1bl (interferon-induced protein with tetratricopeptide repeats 1B-like)
- Tlr11 (toll-like receptor 11)
- Ticam2 (TIR domain containing adaptor molecule 2)
- Fadd (Fas associated via death domain)
- Bcl2l1 (Bcl2-like 1)
- Pik3cd (phosphatidylinositol-4,5-bisphosphate 3-kinase, catalytic subunit delta)
- Tbk1 (TANK-binding kinase 1)

Genes annotated directly: acts upstream of or within, ISO (6):
Becn1, Krt8, Mecp2, Nck1, Pklr, Wipf1

Identifier: GO:0051707
Parent terms: is a response to external biotic stimulus; is a biological process involved in interspecies interaction between organisms
Child terms with annotated genes: response to protozoan (37); defense response to nematode (3); response to symbiont (7); response to virus (355); response to bacterium (964); response to fungus (57); response to nematode (12); defense response to other organism (669); detection of other organism (18)
